spermatoproteasome complex
Xenopus tropicalis, Gene Ontology annotations

A proteasome specifically found in mammalian testis. Contains the proteasome activator PA200 in the regulatory particle, and beta1i, beta2i, beta5i and/or alpha4s in the core (20S) subunit. Beta1i, beta2i and beta5i are inducible catalytic subunits, closely related to beta1, beta2 and beta5. Alpha4s is a sperm-specific 20S subunit, but unlike other alternative 20S subunits alpha4s lies in the outer alpha-ring and lacks catalytic activity.

Identifier: GO:1990111
Parent terms: is a proteasome complex
Aspect: cellular component
Evidence codes: IBA biological aspect of ancestor

Genes annotated directly (1):
- psme4 (proteasome activator subunit 4): part of, IBA
